GO term: histone H3K9me2 methyltransferase activity
Species: Drosophila melanogaster
Database: Gene Ontology annotations
Description: Catalysis of the reaction: N6,N6-dimethyl-L-lysyl9-[histone H3] + S-adenosyl-L-methionine = H+ + N6,N6,N6-trimethyl-L-lysyl9-[histone H3] + S-adenosyl-L-homocysteine. This reaction is the addition of a single methyl group to the dimethylated lysine residue at position 9 of histone H3, producing histone H3K9me3.
Identifier: GO:0140947
Synonyms: histone dimethyl-lysine(H3K9) N-methyltransferase activity (H3-K9 specific); histone H3K9me2 methylase activity
Parent terms: is a histone H3K9 methyltransferase activity
Aspect: molecular function
Evidence codes: IDA direct assay

Genes annotated directly (1):
- egg (eggless): enables, IDA PMID:17164421
